GO term: triphosphoric monoester hydrolase activity
Species: Danio rerio
Database: Gene Ontology annotations
Description: Catalysis of the hydrolysis of a triphosphoester to give a triphosphate group and a free hydroxyl group.
Identifier: GO:0016793
Parent terms: is a phosphoric ester hydrolase activity
Child terms with annotated genes: dGTPase activity (3); deoxynucleoside triphosphate hydrolase activity (1)
Aspect: molecular function
Evidence codes: ISS sequence or structural similarity

Genes annotated directly (1):
- samhd1a (SAM domain and HD domain 1a): enables, ISS

Further genes annotated to more specific terms (2):
- si:ch73-236c18.8 (si:ch73-236c18.8)
- si:ch73-236c18.9 (si:ch73-236c18.9)
